Organism: Sus scrofa
Source: Gene Ontology annotations
Aspect: molecular function
Evidence codes: IBA biological aspect of ancestor; IEA electronic annotation

Genes annotated directly (1):
- GRIA4: enables, IBA; IEA

Genes annotated directly: enables, IBA (4):
GRIA3, GRID2, GRID1, GRIA1

GO term: AMPA glutamate receptor activity
An ionotropic glutamate receptor activity that exhibits fast gating by glutamate and acts by opening a cation channel permeable to sodium, potassium, and, in the absence of a GluR2 subunit, calcium.
Identifier: GO:0004971
Synonyms: alpha-amino-3-hydroxy-5-methyl-4-isoxazole propionate selective glutamate receptor activity; AMPA receptor activity
Parent terms: is a glutamate-gated receptor activity
